PSMD2
Homo sapiens, Enrichr library huMAP

Set type: proteins that physically interact with the named protein or belong to its complex
Resource: http://proteincomplexes.org/

Genes (10):
- PSMD5 (proteasome 26S subunit, non-ATPase 5)
- PSMC3 (proteasome 26S subunit, ATPase 3)
- PSMD4 (proteasome 26S subunit ubiquitin receptor, non-ATPase 4)
- PSMC2 (proteasome 26S subunit, ATPase 2)
- PSMD13 (proteasome 26S subunit, non-ATPase 13)
- PAAF1 (proteasomal ATPase associated factor 1)
- PSMD3 (proteasome 26S subunit, non-ATPase 3)
- PSMD14 (proteasome 26S subunit, non-ATPase 14)
- PSMD12 (proteasome 26S subunit, non-ATPase 12)
- UCHL5 (ubiquitin C-terminal hydrolase L5)
